Organism: Rattus norvegicus
Source: Rat Genome Database disease ontology annotations
Evidence codes: ISO sequence orthology; ISS sequence or structural similarity

Genes annotated directly (7):
- Gdf2 (growth differentiation factor 2): ISO from CTD PMID:26801773
- Kcnt1 (potassium sodium-activated channel subfamily T member 1): ISO from ClinVar PMID:25741868
- Ciao3 (cytosolic iron-sulfur assembly component 3): ISO from ClinVar
- Tnf (tumor necrosis factor): ISO PMID:16611101
- Eng (endoglin): ISO from ClinVar PMID:10545596; ISO PMID:10562296; ISO PMID:15024723; 6 more
- Acvrl1 (activin A receptor like type 1): ISO from ClinVar PMID:12114496; ISO PMID:15024723; ISO from ClinVar PMID:16705692; 2 more
- Smad4 (SMAD family member 4): ISO PMID:16613914

Shown not to apply (1):
- Eng : no association, ISO PMID:10899246

Further genes annotated to more specific terms (2):
- Psen1 (presenilin 1)
- Tgfb1 (transforming growth factor, beta 1)

Disease: hereditary hemorrhagic telangiectasia
A vascular disease characterized by the presence of multiple arteriovenous malformations that lack intervening capillaries and result in direct connections between arteries and veins.
Identifier: DOID:1270
Synonyms: hereditary hemorrhagic telangiectasia of Rendu, Osler, and Weber; HHT; ORW Disease; Osler's disease; Osler disease; Osler-Rendu disease
Parent terms: is a autosomal dominant disease; is a telangiectasis; is a vascular hemostatic disease; is a Vascular Malformations
Child terms with annotated genes: juvenile polyposis-hereditary hemorrhagic telangiectasia syndrome (1); Hereditary Hemorrhagic Telangiectasia, Type 5 (1); Hereditary Hemorrhagic Telangiectasia, Type 1 (3); Hereditary Hemorrhagic Telangiectasia, Type 2 (2)
